Set: NON RARE IN EUROPE: Gilbert syndrome ORPHA:357
Species: Homo sapiens
Database: Enrichr library Orphanet Augmented 2021
Set type: genes associated with a disease
Resource: http://www.orphadata.org/

Genes (101):
- A1CF (APOBEC1 complementation factor)
- ABCC6 (ATP binding cassette subfamily C member 6)
- ABCG5 (ATP binding cassette subfamily G member 5)
- ABCG8 (ATP binding cassette subfamily G member 8)
- AC114812
- ACKR2 (atypical chemokine receptor 2)
- ACSM2A (acyl-CoA synthetase medium chain family member 2A)
- ACSM2B (acyl-CoA synthetase medium chain family member 2B)
- ADAM32 (ADAM metallopeptidase domain 32)
- ADH4 (alcohol dehydrogenase 4 (class II), pi polypeptide)
- AGXT (alanine--glyoxylate aminotransferase)
- AKR1B15 (aldo-keto reductase family 1 member B15)
- AKR1C4 (aldo-keto reductase family 1 member C4)
- AKR7L (aldo-keto reductase family 7 like (gene/pseudogene))
- ANGPTL3 (angiopoietin like 3)
- ANKS4B (ankyrin repeat and sterile alpha motif domain containing 4B)
- ANXA13 (annexin A13)
- APOF (apolipoprotein F)
- ASPA (aspartoacylase)
- BHMT (betaine--homocysteine S-methyltransferase)
- C4BPB (complement component 4 binding protein beta)
- CA5A (carbonic anhydrase 5A)
- CCDC125 (coiled-coil domain containing 125)
- CCL16 (C-C motif chemokine ligand 16)
- CPN2 (carboxypeptidase N subunit 2)
- CYP1A2 (cytochrome P450 family 1 subfamily A member 2)
- CYP2B6 (cytochrome P450 family 2 subfamily B member 6)
- CYP2C19 (cytochrome P450 family 2 subfamily C member 19)
- CYP2C9 (cytochrome P450 family 2 subfamily C member 9)
- CYP3A4 (cytochrome P450 family 3 subfamily A member 4)
- CYP3A5 (cytochrome P450 family 3 subfamily A member 5)
- CYP3A7 (cytochrome P450 family 3 subfamily A member 7)
- CYP4A11 (cytochrome P450 family 4 subfamily A member 11)
- CYP4A22 (cytochrome P450 family 4 subfamily A member 22)
- CYP4F11 (cytochrome P450 family 4 subfamily F member 11)
- CYP4F3 (cytochrome P450 family 4 subfamily F member 3)
- CYP8B1 (cytochrome P450 family 8 subfamily B member 1)
- DELEC1 (deleted in esophageal cancer 1)
- FABP2 (fatty acid binding protein 2)
- FADS6 (fatty acid desaturase 6)
- FAM47E (family with sequence similarity 47 member E)
- FMO5 (flavin containing dimethylaniline monoxygenase 5)
- FRK (fyn related Src family tyrosine kinase)
- FYB2 (FYN binding protein 2)
- G6PC1 (glucose-6-phosphatase catalytic subunit 1)
- GALR1 (galanin receptor 1)
- GPX2 (glutathione peroxidase 2)
- GTF2IP7 (general transcription factor IIi pseudogene 7)
- HNF1A (HNF1 homeobox A)
- HNF4A (hepatocyte nuclear factor 4 alpha)
- HRG (histidine rich glycoprotein)
- HSD17B2 (hydroxysteroid 17-beta dehydrogenase 2)
- HYKK (hydroxylysine kinase)
- IYD (iodotyrosine deiodinase)
- KLB (klotho beta)
- KNG1 (kininogen 1)
- LECT2 (leukocyte cell derived chemotaxin 2)
- MIA2 (MIA SH3 domain ER export factor 2)
- MOGAT3 (monoacylglycerol O-acyltransferase 3)
- MPV17L (MPV17 mitochondrial inner membrane protein like)
- MTND4P20 (MT-ND4 pseudogene 20)
- NCMAP (non-compact myelin associated protein)
- NUGGC (nuclear GTPase, germinal center associated)
- OLA1P3 (OLA1 pseudogene 3)
- PBLD (phenazine biosynthesis like protein domain containing)
- PCK1 (phosphoenolpyruvate carboxykinase 1)
- PLG (plasminogen)
- RDH16 (retinol dehydrogenase 16)
- SERPINA10 (serpin family A member 10)
- SLC10A1 (solute carrier family 10 member 1)
- SLC15A1 (solute carrier family 15 member 1)
- SLC17A4 (solute carrier family 17 member 4)
- SLC19A3 (solute carrier family 19 member 3)
- SLC22A25 (solute carrier family 22 member 25)
- SLC22A9 (solute carrier family 22 member 9)
- SLC27A5 (solute carrier family 27 member 5)
- SLC2A2 (solute carrier family 2 member 2)
- SLC3A1 (solute carrier family 3 member 1)
- SLC51A (solute carrier family 51 member A)
- SLC7A9 (solute carrier family 7 member 9)
- SMLR1 (small leucine rich protein 1)
- SPATA6L (spermatogenesis associated 6 like)
- SPP2 (secreted phosphoprotein 2)
- SPTLC3 (serine palmitoyltransferase long chain base subunit 3)
- SULT1B1 (sulfotransferase family 1B member 1)
- SULT1C5P (sulfotransferase family 1C member 5, pseudogene)
- SULT2A1 (sulfotransferase family 2A member 1)
- TAT (tyrosine aminotransferase)
- TM4SF5 (transmembrane 4 L six family member 5)
- UGT1A1 (UDP glucuronosyltransferase family 1 member A1)
- UGT1A2P (UDP glucuronosyltransferase family 1 member A2, pseudogene)
- UGT1A3 (UDP glucuronosyltransferase family 1 member A3)
- UGT1A4 (UDP glucuronosyltransferase family 1 member A4)
- UGT1A5 (UDP glucuronosyltransferase family 1 member A5)
- UGT1A6 (UDP glucuronosyltransferase family 1 member A6)
- UGT1A7 (UDP glucuronosyltransferase family 1 member A7)
- UGT1A9 (UDP glucuronosyltransferase family 1 member A9)
- UGT2B15 (UDP glucuronosyltransferase family 2 member B15)
- UPB1 (beta-ureidopropionase 1)
- UTS2B (urotensin 2B)
- ZG16 (zymogen granule protein 16)
